X-linked atrophic macular degeneration
Rattus norvegicus, Alliance of Genome Resources disease annotations

A macular degeneration characterized by macular atrophy causing progressive loss of visual acuity with minimal peripheral visual impairment that has material basis in hemizygous mutation in RPGR on chromosome Xp11.4.

Identifier: DOID:0112157
Parent terms: is a X-linked recessive disease; is a X-Linked Macular Dystrophy
Evidence codes: IEA electronic annotation

Associated genes (1):
- Rpgr (retinitis pigmentosa GTPase regulator): implicated via orthology, IEA based on RPGR (Hsa)
